Dermatitis, Occupational
Homo sapiens, Harmonizome dataset HuGE Navigator Gene-Phenotype Associations

Set type: phenotype
Association: gene-phenotype associations by automated GWAS curation
Measurement: genetic association by text-mining

Genes (22):
ALDH2 HLA-DMA IL1B IL4 IL10 TNF EPHX1 CYP3A4 IL1A CXCL8 MMP1 ADH1C GSTM1 CYP1A1 FLG ADH1B HLA-DMB CYP2E1 NAT2 GSTT1 NAT1 SERPINA1
